Disease: cataract 4 multiple types
Species: Mus musculus
Database: Alliance of Genome Resources disease annotations
Description: A cataract that has material basis in heterozygous mutation in the gamma-D-crystallin gene (CRYGD) on chromosome 2q33.
Identifier: DOID:0110234
Synonyms: CACA; cataract 4; cataract 4, multiple types, with or without microcornea; CCA3; congenital blue dot type cataract, 3; congenital cataract, cerulean type 3
Parent terms: is a autosomal dominant disease; is a cataract
Evidence codes: IEA electronic annotation; TAS traceable author statement

Associated genes (3):
- Crygd (crystallin, gamma D): implicated, TAS (Crygd<Aey4>) PMID:12226711 | implicated via orthology, IEA based on CRYGD (Hsa)
- Cryge (crystallin, gamma E): implicated via orthology, IEA based on CRYGD (Hsa)
- Crygf (crystallin, gamma F): implicated via orthology, IEA based on CRYGD (Hsa)
